GO term: Rpd3L-Expanded complex
Species: Mus musculus
Database: Gene Ontology annotations
Description: A protein complex that contains a histone deacetylase and is part of the chromatin remodeling machinery. In Saccharomyces cerevisiae this complex contains the Rpd3p, Sin3p, Ume1p, Pho23p, Sap30p, Sds3p, Cti6p, Rxt2p, Rxt3p, Dep1p, Ume6p, Ash1p, Dot6p, Snt1, Sif2p, Set3p, Hos2p, Tos4p and Tod6p proteins.
Identifier: GO:0070210
Synonyms: Clr6-LE complex
Parent terms: is a histone deacetylase complex; part of nuclear chromosome; part of chromatin
Aspect: cellular component
Evidence codes: IBA biological aspect of ancestor

Genes annotated directly (2):
- Kmt2e (lysine (K)-specific methyltransferase 2E): part of, IBA
- Setd5 (SET domain containing 5): part of, IBA
